Organism: Xenopus tropicalis
Source: Gene Ontology annotations
Aspect: biological process
Evidence codes: ISS sequence or structural similarity

Genes annotated directly (1):
- flcn (folliculin): acts upstream of or within, ISS

GO term: negative regulation of cell proliferation involved in kidney development
Any process that stops, prevents or reduces the frequency, rate or extent of cell proliferation involved in kidney development.
Identifier: GO:1901723
Synonyms: down regulation of cell proliferation involved in kidney development; down-regulation of cell proliferation involved in kidney development; downregulation of cell proliferation involved in kidney development
Parent terms: is a negative regulation of cell population proliferation
Regulates: negatively regulates cell proliferation involved in kidney development
